Organism: Rattus norvegicus
Source: Gene Ontology annotations
Aspect: biological process
Evidence codes: IBA biological aspect of ancestor; ISO sequence orthology

Genes annotated directly (4):
- Insc (INSC, spindle orientation adaptor protein): involved in, IBA
- Pax6 (paired box 6): acts upstream of or within, ISO
- Pou5f1 (POU class 5 homeobox 1): involved in, ISO
- Wnt9b (Wnt family member 9B): acts upstream of or within, ISO

Further genes annotated to more specific terms (2):
- Hoxc4 (homeo box C4)
- Aspm (assembly factor for spindle microtubules)

GO term: regulation of asymmetric cell division
Any process that modulates the frequency, rate or extent of asymmetric cell division.
Identifier: GO:0009786
Parent terms: is a regulation of cell division
Regulates: regulates asymmetric cell division
Child terms with annotated genes: negative regulation of asymmetric cell division (1); positive regulation of asymmetric cell division (1); regulation of male germ-line stem cell asymmetric division (1)
